Organism: Drosophila melanogaster
Source: Gene Ontology annotations
Aspect: cellular component
Evidence codes: IDA direct assay

Genes annotated directly (4):
- Dlish (Dachs ligand with SH3s): located in, IDA PMID:30606799
- ex (expanded): located in, IDA PMID:30606799
- Mer (Merlin): located in, IDA PMID:32737445
- Patronin (patronin): located in, IDA PMID:32737445

GO term: subapical part of cell
The region of a polarized cell that is just below the apical region. For example, in a polarized epithelial cell, the apical region has an exposed surface and lies opposite to the basal lamina that separates the epithelium from other tissue so the subapical region is further from the exposed surface and closer to the basal lamina.
Identifier: GO:0120219
Synonyms: subapical region of cell
Parent terms: is a cellular anatomical structure
